Organism: Drosophila melanogaster
Source: Alliance of Genome Resources disease annotations
Evidence codes: IEA electronic annotation

Associated genes (1):
- Col4a1 (Collagen type IV alpha 1): implicated via orthology, IEA based on COL4A2 (Hsa)

Disease: autosomal recessive brain small vessel disease 2B
A brain small vessel disease characterized by the onset of neurologic abnormalities in infancy or the first years of life, including global developmental delay, impaired intellectual development with poor or absent speech, seizures, and spastic quadriplegia that has material basis in homozygous or compound heterozygous mutation in the COL4A2 gene on chromosome 13q34.
Identifier: DOID:0061233
Synonyms: BSVD2B
Parent terms: is a autosomal recessive disease; is a brain small vessel disease
